Transcription factor: ZBTB1 (zinc finger and BTB domain containing 1)
Species: Homo sapiens
Database: TFLink, small- and large-scale evidence

Targets (96):
- CLIC4 (CLIC family member 4)
- PMS1 (PMS1 homolog 1, mismatch repair system component)
- LIG4 (DNA ligase 4)
- BASP1 (brain abundant membrane attached signal protein 1)
- VGLL4 (vestigial like family member 4)
- SC5D (sterol-C5-desaturase)
- SLC39A13 (solute carrier family 39 member 13)
- TFDP1 (transcription factor Dp-1)
- RPL37 (ribosomal protein L37)
- MTMR12 (myotubularin related protein 12)
- ISL2 (ISL LIM homeobox 2)
- NR3C1 (nuclear receptor subfamily 3 group C member 1)
- AVPI1 (arginine vasopressin induced 1)
- TSLIG1 (tRNA splicing ligase complex subunit 1)
- RPA1 (replication protein A1)
- KAT6B (lysine acetyltransferase 6B)
- FAM227B (family with sequence similarity 227 member B)
- PRKAA1 (protein kinase AMP-activated catalytic subunit alpha 1)
- DLC1 (DLC1 Rho GTPase activating protein)
- GSTCD (glutathione S-transferase C-terminal domain containing)
- IBA57 (iron-sulfur cluster assembly factor IBA57)
- DLST (dihydrolipoamide S-succinyltransferase)
- SELENOH (selenoprotein H)
- FAM53C (family with sequence similarity 53 member C)
- RNFT1 (ring finger protein, transmembrane 1)
- TMEM237 (transmembrane protein 237)
- UBE3C (ubiquitin protein ligase E3C)
- ZNF592 (zinc finger protein 592)
- FIGNL1 (fidgetin like 1)
- SEMA7A (semaphorin 7A (JohnMiltonHagen blood group))
- ABHD13 (abhydrolase domain containing 13)
- ARID2 (AT-rich interaction domain 2)
- MTG1 (mitochondrial ribosome associated GTPase 1)
- ORMDL1 (ORMDL sphingolipid biosynthesis regulator 1)
- NRL (neural retina leucine zipper)
- TSHZ2 (teashirt zinc finger homeobox 2)
- TULP3 (TUB like protein 3)
- LRRC37B (leucine rich repeat containing 37B)
- COX16 (cytochrome c oxidase assembly factor COX16)
- TPM3 (tropomyosin 3)
- PSMC2 (proteasome 26S subunit, ATPase 2)
- DTWD1 (DTW motif tRNA-uridine aminocarboxypropyltransferase 1)
- SLC25A6 (solute carrier family 25 member 6)
- PHF3 (PHD finger protein 3)
- GBA1 (glucosylceramidase beta 1)
- ZNF768 (zinc finger protein 768)
- CDC42EP4 (CDC42 effector protein 4)
- NXNL2 (nucleoredoxin like 2)
- TASOR (transcription activation suppressor)
- SPAG9 (sperm associated antigen 9)
- AK2 (adenylate kinase 2)
- APOLD1 (apolipoprotein L domain containing 1)
- DNAJC2 (DnaJ heat shock protein family (Hsp40) member C2)
- TTC1 (tetratricopeptide repeat domain 1)
- CYC1 (cytochrome c1)
- PRMT2IP (PRMT2 interacting protein)
- TMEM248 (transmembrane protein 248)
- TMEM59L (transmembrane protein 59 like)
- SLC39A11 (solute carrier family 39 member 11)
- INTS12 (integrator complex subunit 12)
- GPN3 (GPN-loop GTPase 3)
- VPS35L (VPS35 endosomal protein sorting factor like)
- PARP1 (poly(ADP-ribose) polymerase 1)
- GABARAPL1 (GABA type A receptor associated protein like 1)
- TOM1L1 (target of myb1 like 1 membrane trafficking protein)
- TM9SF2 (transmembrane 9 superfamily member 2)
- KCTD5 (potassium channel tetramerization domain containing 5)
- CACNB4 (calcium voltage-gated channel auxiliary subunit beta 4)
- CASP9 (caspase 9)
- POLR3H (RNA polymerase III subunit H)
- PRKAB1 (protein kinase AMP-activated non-catalytic subunit beta 1)
- CNTNAP2 (contactin associated protein 2)
- ZIC2 (Zic family zinc finger 2)
- SNAPC3 (small nuclear RNA activating complex polypeptide 3)
- STAT6 (signal transducer and activator of transcription 6)
- DYNC2I2 (dynein 2 intermediate chain 2)
- HOMER1 (homer scaffold protein 1)
- MAFK (MAF bZIP transcription factor K)
- PRC1 (protein regulator of cytokinesis 1)
- EFNB2 (ephrin B2)
- RBBP4 (RB binding protein 4, chromatin remodeling factor)
- UBE3B (ubiquitin protein ligase E3B)
- MMP16 (matrix metallopeptidase 16)
- VWA8 (von Willebrand factor A domain containing 8)
- WDR45B (WD repeat domain 45B)
- NFIA (nuclear factor I A)
- TRAPPC9 (trafficking protein particle complex subunit 9)
- CDK20 (cyclin dependent kinase 20)
- FRA10AC1 (FRA10A associated CGG repeat 1)
- SMYD4 (SET and MYND domain containing 4)
- FNTA (farnesyltransferase, CAAX box, subunit alpha)
- DCAF11 (DDB1 and CUL4 associated factor 11)
- SLC25A45 (solute carrier family 25 member 45)
- PCYT1A (phosphate cytidylyltransferase 1A, choline)
- FAM8A1 (family with sequence similarity 8 member A1)
- KCTD10 (potassium channel tetramerization domain containing 10)
